Relations of Homo sapiens RNF135 in curated interaction databases, through Pathway Commons

RNF135 interacts with BSPRY (IntAct/BioGRID) [PMID 28514442, 33961781]; CTBP2 (IntAct/BioGRID) [PMID 32296183]; CTNNAL1 (IntAct/BioGRID) [PMID 25416956, 28514442, 32296183, 33961781]; DHX58 (BioGRID) [PMID 33373584]; ENOX2 (BioGRID) [PMID 32296183]; EPB41L5 (IntAct/BioGRID) [PMID 28514442, 33961781]; GOLGA2 (IntAct/BioGRID) [PMID 25416956, 32296183]; GTF2H2 (IntAct/BioGRID) [PMID 28514442, 33961781]; HSF2BP (IntAct/BioGRID) [PMID 32296183, 33961781]; IFIH1 (BioGRID) [PMID 33373584]; IQCB1 (IntAct/BioGRID) [PMID 28514442, 33961781]; KDM1A (BioGRID) [PMID 34529741]; KLHL42 (IntAct/BioGRID) [PMID 28514442]; KRT7 (BioGRID) [PMID 33961781]; NIN (BioGRID) [PMID 28718761]; PLAAT4 (BioGRID) [PMID 27312109]; RIGI (BioGRID) [PMID 19017631, 19484123, 23950712, 31006531, 33373584, 33536170 and 1 more]; TACC3 (IntAct/BioGRID) [PMID 26496610]; TEPSIN (IntAct/BioGRID) [PMID 32296183]; TES (IntAct/BioGRID) [PMID 28514442, 33961781]; TRIM25 (BioGRID) [PMID 35913217]; TXLNA (IntAct/BioGRID) [PMID 28514442, 33961781]; UBA1 (IntAct) [PMID 25260751]; UBE2D2 (BioGRID) [PMID 19484123]; UBE2N (IntAct/BioGRID) [PMID 25260751, 31006531, 33373584, 33536170].
RNF135 interacts with UBE2V1 (IntAct) [PMID 25260751]; XRCC4 (IntAct/BioGRID) [PMID 28514442, 33961781]; ZC3HAV1 (BioGRID) [PMID 35913217].